Organism: Rattus norvegicus
Source: Alliance of Genome Resources disease annotations
Evidence codes: IEA electronic annotation; IEP expression pattern

Associated genes (16):
- Agt (angiotensinogen): marker, IEP PMID:23322513
- Calca (calcitonin-related polypeptide alpha): marker, IEP PMID:19152794
- Ccr2 (C-C motif chemokine receptor 2): implicated via orthology, IEA based on CCR2 (Hsa)
- Gcg (glucagon): implicated via orthology, IEA based on GCG (Hsa)
- Il6 (interleukin 6): implicated via orthology, IEA based on IL6 (Hsa)
- Kcnj11 (potassium inwardly-rectifying channel, subfamily J, member 11): marker, IEP PMID:18001323
- Mfn2 (mitofusin 2): marker, IEP PMID:27521417
- Ppargc1a (PPARG coactivator 1 alpha): marker, IEP PMID:24361842
- Ptprn2 (protein tyrosine phosphatase, receptor type N2): implicated via orthology, IEA based on PTPRN2 (Hsa)
- Relb (RELB proto-oncogene, NF-kB subunit): marker, IEP PMID:10630383
- RT1-Da (RT1 class II, locus Da): marker, IEP PMID:3142800
- Sirt3 (sirtuin 3): marker, IEP PMID:24361842
- Slc4a2 (solute carrier family 4 member 2): marker, IEP PMID:24105628
- Slc4a8 (solute carrier family 4 member 8): marker, IEP PMID:24105628
- Ucp1 (uncoupling protein 1): marker, IEP PMID:12659879
- Ucp3 (uncoupling protein 3): implicated via orthology, IEA based on UCP3 (Hsa) | marker, IEP PMID:12659879

Disease: prediabetes syndrome
A glucose metabolism disease that is characterized by blood glucose levels are high, but not high enough to be classified as type 2 diabetes.
Identifier: DOID:11716
Synonyms: prediabetes; prediabetic state; prediabetic states
Parent terms: is a glucose metabolism disease; is a diabetes mellitus
